Organism: Mus musculus
Source: Alliance of Genome Resources curated wild-type expression (part 1 of 6)
Aspect: anatomical structure

Genes expressed here (3081):
- 1110006E14Rik: (TS23, RNA in situ) PMID:23832304
- 1700003E16Rik: (TS23, RNA in situ) PMID:21267068
- 1700025G04Rik: (TS23, RNA in situ) PMID:21267068
- 1700128F08Rik (RIKEN cDNA 1700128F08 gene): (TS21, RNA in situ) PMID:16033648; (TS27, RNA in situ) PMID:16033648
- 1810010H24Rik: (TS23, RNA in situ) PMID:21267068
- 2010015M23Rik: (TS21, RNA in situ) PMID:16033648; (TS27, RNA in situ) PMID:16033648
- 2900026A02Rik: (TS23, RNA in situ) PMID:21267068
- 4833439L19Rik: (TS23, RNA in situ) PMID:21267068
- 4930555G01Rik: (TS23, RNA in situ) PMID:21267068
- 6330444E15Rik: (TS23, RNA in situ) PMID:21267068
- 6720475J19Rik: (TS23, RNA in situ) PMID:21267068
- 9130024F11Rik: (TS22, RNA in situ) PMID:14681479; (TS22, RNA in situ) PMID:17953485
- 9330159F19Rik: (TS23, RNA in situ) PMID:21267068
- A130014H13Rik: (TS23, RNA in situ) PMID:21267068
- A1cf: (TS21, RNA in situ) PMID:16033648; (TS27, RNA in situ) PMID:16033648
- Aadac: (TS22, RNA in situ) PMID:14681479
- Aass: (TS22, RNA in situ) PMID:14681479
- Abat: (TS22, RNA in situ) PMID:14681479
- Abca3: (TS23, RNA in situ) PMID:21267068
- Abca7: (TS22, RNA in situ) PMID:14681479
- Abcc1: (TS22, RNA in situ) PMID:14681479
- Abcc4: (TS22, RNA in situ) PMID:14681479
- Abcc9: (TS22, RNA in situ) PMID:14681479
- Abcd2: (TS23, RNA in situ) PMID:21267068; (TS22, RNA in situ) PMID:14681479
- Abcf2 (ATP-binding cassette, sub-family F member 2): (TS22, RNA in situ) PMID:14681479
- Abcg1: (TS22, RNA in situ) PMID:14681479; (TS23, RNA in situ) PMID:21267068
- Abhd2: (TS23, RNA in situ) PMID:21267068
- Abhd3: (TS23, RNA in situ) PMID:21267068
- Abi3bp: (TS23, RNA in situ) PMID:21267068
- Abr: (TS23, RNA in situ) PMID:21267068
- Abracl: (TS22, RNA in situ) PMID:14681479
- Acaa2: (TS22, RNA in situ) PMID:14681479
- Acaca: (TS22, RNA in situ) PMID:14681479
- Acad8: (TS22, RNA in situ) PMID:14681479
- Acad9: (TS22, RNA in situ) PMID:14681479
- Acadl: (TS23, RNA in situ) PMID:21267068; (TS22, RNA in situ) PMID:14681479
- Acadm: (TS22, RNA in situ) PMID:14681479
- Acadsb: (TS22, RNA in situ) PMID:14681479
- Acat2: (TS22, RNA in situ) PMID:14681479
- Acbd5: (TS23, RNA in situ) PMID:21267068
- Ace2: (TS28, immunohistochemistry) PMID:32379417; (TS28, RT-PCR) PMID:32379417; 1 more
- Ache: (TS22, RNA in situ) PMID:14681479
- Acin1: (TS21, RNA in situ) PMID:16033648; (TS27, RNA in situ) PMID:16033648
- Acly: (TS22, RNA in situ) PMID:14681479; (TS23, RNA in situ) PMID:21267068
- Aco1: (TS22, RNA in situ) PMID:17626619; (TS22, RNA in situ) PMID:14681479
- Aco2: (TS22, RNA in situ) PMID:14681479; (TS22, RNA in situ) PMID:17626619
- Acot1: (TS22, RNA in situ) PMID:14681479
- Acot2: (TS22, RNA in situ) PMID:14681479
- Acox1: (TS22, RNA in situ) PMID:14681479
- Acsl1: (TS22, RNA in situ) PMID:14681479
- Acsl3: (TS22, RNA in situ) PMID:14681479
- Acsl4: (TS22, RNA in situ) PMID:14681479; (TS23, RNA in situ) PMID:21267068
- Acsl5 (acyl-CoA synthetase long-chain family member 5): (TS22, RNA in situ) PMID:14681479; (TS23, RNA in situ) PMID:21267068
- Acsl6: (TS23, RNA in situ) PMID:21267068; (TS22, RNA in situ) PMID:14681479
- Acsm4: (TS23, RNA in situ) PMID:21267068; (TS24, RNA in situ) PMID:17350283; 2 more
- Acss1: (TS22, RNA in situ) PMID:14681479
- Acss2: (TS23, RNA in situ) PMID:21267068; (TS22, RNA in situ) PMID:14681479
- Acss3: (TS22, RNA in situ) PMID:14681479
- Actc1: (TS22, RNA in situ) PMID:14681479
- Actl6a: (TS23, RNA in situ) PMID:21267068
- Actl6b: (TS23, RNA in situ) PMID:21267068
- Actr10: (TS22, RNA in situ) PMID:14681479
- Actr1b: (TS23, RNA in situ) PMID:21267068
- Acvr1b (activin A receptor, type 1B): (TS23, RNA in situ) PMID:21267068; (TS20, RNA in situ) PMID:7577669
- Acvr2b: (TS23, RNA in situ) PMID:21267068
- Ada: (TS22, RNA in situ) PMID:14681479; (TS23, RNA in situ) PMID:21267068
- Adad2: (TS21, RNA in situ) PMID:16033648
- Adam10: (TS23, RNA in situ) PMID:21267068
- Adam28 (a disintegrin and metallopeptidase domain 28): (TS23, RNA in situ) PMID:21267068
- Adam5: (TS21, RNA in situ) PMID:16033648
- Adamts1: (TS21, RNA in situ) PMID:12049787
- Adar: (TS21, RNA in situ) PMID:16033648; (TS22, RNA in situ) PMID:14681479; 1 more
- Adarb2: (TS23, RNA in situ) PMID:21267068
- Adcy1: (TS22, RNA in situ) PMID:14681479
- Adcy2: (TS22, RNA in situ) PMID:14681479
- Adcy3: (TS21, immunohistochemistry) PMID:28122017; (TS22, immunohistochemistry) PMID:28122017; 6 more
- Adcy7: (TS22, RNA in situ) PMID:14681479
- Adgrg1: (TS23, RNA in situ) PMID:21267068
- Adh1: (TS22, RNA in situ) PMID:14681479; (TS28, RNA in situ) PMID:16047160; 1 more
- Adh4: (TS26, RNA in situ) PMID:16047160; (TS23, RNA in situ) PMID:16047160; 1 more
- Adh7: (TS22, RNA in situ) PMID:14681479; (TS28, RNA in situ) PMID:16047160; 1 more
- Adhfe1: (TS22, RNA in situ) PMID:14681479
- Adi1: (TS23, RNA in situ) PMID:21267068; (TS22, RNA in situ) PMID:14681479
- Adipor1: (TS20, RNA in situ) PMID:15939384; (TS23, RNA in situ) PMID:15939384
- Adipor2: (TS23, RNA in situ) PMID:15939384
- Adk: (TS22, RNA in situ) PMID:14681479
- Adnp: (TS28, RNA in situ) PMID:27243442
- Adra2a: (TS23, RNA in situ) PMID:21267068
- Adsl: (TS22, RNA in situ) PMID:14681479
- Adss2: (TS22, RNA in situ) PMID:14681479
- Aff3: (TS22, RNA in situ) PMID:14681479
- Aff4: (TS22, RNA in situ) PMID:14681479
- Afg3l2: (TS27, RNA in situ) PMID:16033648; (TS21, RNA in situ) PMID:16033648
- Agap1: (TS23, RNA in situ) PMID:21267068
- Agbl4: (TS23, RNA in situ) PMID:21267068
- Aggf1: (TS27, RNA in situ) PMID:16033648
- Agl: (TS22, RNA in situ) PMID:14681479
- Ago1: (TS23, RNA in situ) PMID:21267068
- Ago2: (TS27, RNA in situ) PMID:16033648; (TS21, RNA in situ) PMID:16033648
- Ago3: (TS21, RNA in situ) PMID:16033648; (TS27, RNA in situ) PMID:16033648
- Ago4: (TS21, RNA in situ) PMID:16033648; (TS27, RNA in situ) PMID:16033648
- Agpat3: (TS22, RNA in situ) PMID:14681479
- Agpat5 (1-acylglycerol-3-phosphate O-acyltransferase 5): (TS22, RNA in situ) PMID:14681479; (TS23, RNA in situ) PMID:21267068
- Agps: (TS22, RNA in situ) PMID:14681479
- Agrn: (TS26, RNA in situ) PMID:11018052
- Ahcy: (TS22, RNA in situ) PMID:14681479
- Ahcyl1: (TS22, RNA in situ) PMID:14681479
- Ahcyl2: (TS23, RNA in situ) PMID:21267068; (TS22, RNA in situ) PMID:14681479
- Ahi1 (Abelson helper integration site 1): (TS23, RNA in situ) PMID:21267068
- Aimp1: (TS22, RNA in situ) PMID:10878614; (TS24, RNA in situ) PMID:10878614; 1 more
- Aimp2: (TS23, RNA in situ) PMID:21267068
- Aire (autoimmune regulator): (TS22, RNA in situ) PMID:14681479; (TS22, RNA in situ) PMID:12466854
- Ak1: (TS22, RNA in situ) PMID:14681479; (TS23, RNA in situ) PMID:21267068
- Ak2 (adenylate kinase 2): (TS22, RNA in situ) PMID:14681479
- Ak3: (TS22, RNA in situ) PMID:14681479
- Ak4: (TS22, RNA in situ) PMID:14681479; (TS23, RNA in situ) PMID:21267068
- Akap1: (TS27, RNA in situ) PMID:16033648; (TS21, RNA in situ) PMID:16033648; 1 more
- Akap6: (TS23, RNA in situ) PMID:21267068; (TS22, RNA in situ) PMID:24427155
- Akap8: (TS22, RNA in situ) PMID:14681479
- Akirin1: (TS23, RNA in situ) PMID:21267068
- Akna: (TS23, RNA in situ) PMID:21267068; (TS22, RNA in situ) PMID:14681479
- Akr1a1 (aldo-keto reductase family 1, member A1): (TS22, RNA in situ) PMID:14681479
- Akr1b1: (TS22, RNA in situ) PMID:14681479
- Akr1c6: (TS23, RNA in situ) PMID:21267068
- Aktip: (TS23, RNA in situ) PMID:21267068
- Alcam: (TS21, RNA in situ) PMID:12799069; (TS22, RNA in situ) PMID:12799069
- Aldh18a1: (TS22, RNA in situ) PMID:14681479
- Aldh1a1: (TS28, RNA in situ) PMID:19519663; (TS22, RNA in situ) PMID:11744377; 1 more
- Aldh1a2: (TS22, RNA in situ) PMID:14681479; (TS28, RNA in situ) PMID:19519663
- Aldh1a3: (TS28, RNA in situ) PMID:19519663; (TS19, RNA in situ) PMID:23829703; 9 more
- Aldh1l1: (TS22, RNA in situ) PMID:14681479
- Aldh2: (TS22, RNA in situ) PMID:14681479
- Aldh3a2: (TS22, RNA in situ) PMID:14681479; (TS23, RNA in situ) PMID:21267068
- Aldh3b3: (TS28, RNA in situ) PMID:15226823
- Aldh4a1: (TS22, RNA in situ) PMID:14681479
- Aldh7a1: (TS22, RNA in situ) PMID:14681479
- Aldoa: (TS22, RNA in situ) PMID:14681479; (TS22, RNA in situ) PMID:17626619
- Aldob: (TS22, RNA in situ) PMID:17626619
- Aldoc: (TS22, RNA in situ) PMID:17626619; (TS22, RNA in situ) PMID:14681479; 1 more
- Alg10 (ALG10 alpha-1,2-glucosyltransferase): (TS22, RNA in situ) PMID:14681479
- Alk (anaplastic lymphoma kinase): (TS19, immunohistochemistry) PMID:16458083; (TS19, RNA in situ) PMID:16458083; 4 more
- Alkbh8: (TS21, RNA in situ) PMID:16033648
- Alms1: (TS23, RNA in situ) PMID:21267068
- Alox15: (TS22, RNA in situ) PMID:14681479; (TS23, RNA in situ) PMID:21267068
- Als2: (TS22, knock-in reporter) PMID:15686953
- Alyref: (TS27, RNA in situ) PMID:16033648; (TS21, RNA in situ) PMID:16033648
- Alyref2: (TS27, RNA in situ) PMID:16033648; (TS21, RNA in situ) PMID:16033648
- Amd1: (TS22, RNA in situ) PMID:14681479
- Amd2: (TS22, RNA in situ) PMID:14681479
- Amer1: (TS23, RNA in situ) PMID:21267068; (TS23, RNA in situ) PMID:20503382; 2 more
- Amer2: (TS19, RNA in situ) PMID:20503382; (TS26, RNA in situ) PMID:20503382; 2 more
- Amer3 (APC membrane recruitment 3): (TS26, RNA in situ) PMID:20503382; (TS19, RNA in situ) PMID:20503382; 1 more
- Amz2: (TS23, RNA in situ) PMID:21267068
- Ank: (TS23, RNA in situ) PMID:12056852
- Ankhd1: (TS21, RNA in situ) PMID:16033648
- Ankrd24: (TS23, RNA in situ) PMID:21267068
- Ankrd6: (TS23, RNA in situ) PMID:21267068
- Anks1: (TS23, RNA in situ) PMID:21267068
- Ano1: (TS23, RNA in situ) PMID:21267068; (TS21, RNA in situ) PMID:19059364; 5 more
- Ano10 (anoctamin 10): (TS21, RNA in situ) PMID:19059364; (TS22, RNA in situ) PMID:19059364; 1 more
- Ano2: (TS23, RNA in situ) PMID:21267068
- Ano6: (TS19, RNA in situ) PMID:19059364
- Ano8: (TS19, RNA in situ) PMID:19059364
- Anp32a: (TS22, RNA in situ) PMID:14681479
- Anpep: (TS22, RNA in situ) PMID:14681479
- Anxa11: (TS22, RNA in situ) PMID:14681479; (TS23, RNA in situ) PMID:21267068
- Anxa8: (TS23, RNA in situ) PMID:21267068
- Aoc3: (TS22, immunohistochemistry) PMID:18729210; (TS20, immunohistochemistry) PMID:18729210; 1 more
- Aox2: (TS22, RNA in situ) PMID:14681479
- Ap1m2: (TS23, RNA in situ) PMID:21267068
- Ap2b1: (TS22, RNA in situ) PMID:14681479
- Ap2m1 (adaptor-related protein complex 2, mu 1 subunit): (TS22, RNA in situ) PMID:14681479
- Ap3b2: (TS22, RNA in situ) PMID:7671305; (TS23, RNA in situ) PMID:21267068
- Ap3m2 (adaptor-related protein complex 3, mu 2 subunit): (TS23, RNA in situ) PMID:21267068
- Ap3s2 (adaptor-related protein complex 3, sigma 2 subunit): (TS23, RNA in situ) PMID:21267068
- Apba2 (amyloid beta precursor protein binding family A member 2): (TS22, RNA in situ) PMID:14681479
- Apbb1: (TS23, RNA in situ) PMID:21267068; (TS22, RNA in situ) PMID:14681479
- Apex1 (apurinic/apyrimidinic endonuclease 1): (TS23, RNA in situ) PMID:21267068
- Aplp1: (TS23, RNA in situ) PMID:21267068
- Apmap: (TS23, RNA in situ) PMID:21267068
- Apobec3: (TS22, RNA in situ) PMID:14681479
- Apoe (apolipoprotein E): (TS22, RNA in situ) PMID:14681479
- App: (TS21, immunohistochemistry) PMID:8207383; (TS22, RNA in situ) PMID:14681479; 2 more
- Aprt: (TS23, RNA in situ) PMID:21267068
- Aqp3: (TS24, RNA in situ) PMID:32857879
- Aqp4: (TS23, RNA in situ) PMID:21267068
- Aqp5: (TS23, RNA in situ) PMID:21267068
- Arf3: (TS22, RNA in situ) PMID:14681479
- Arf4: (TS23, RNA in situ) PMID:21267068
- Arfgef3: (TS23, RNA in situ) PMID:21267068
- Arg1: (TS22, RNA in situ) PMID:14681479; (TS23, RNA in situ) PMID:21267068
- Arg2: (TS22, RNA in situ) PMID:14681479
- Arhgap11a: (TS22, RNA in situ) PMID:14681479; (TS23, RNA in situ) PMID:21267068
- Arhgap12: (TS23, RNA in situ) PMID:21267068
- Arhgap26 (Rho GTPase activating protein 26): (TS23, RNA in situ) PMID:21267068
- Arhgap36 (Rho GTPase activating protein 36): (TS23, RNA in situ) PMID:21267068
- Arhgap39: (TS23, RNA in situ) PMID:21267068
- Arhgap44: (TS23, RNA in situ) PMID:21267068
- Arhgap5: (TS22, RNA in situ) PMID:17953485; (TS22, RNA in situ) PMID:14681479
- Arhgdig: (TS23, RNA in situ) PMID:21267068
- Arhgef19: (TS23, RNA in situ) PMID:21267068
- Arid1a: (TS23, RNA in situ) PMID:21267068; (TS22, RNA in situ) PMID:14681479
- Arid1b (AT-rich interaction domain 1B): (TS22, RNA in situ) PMID:14681479
- Arl14ep: (TS23, RNA in situ) PMID:21267068
- Arl6ip6: (TS23, RNA in situ) PMID:21267068
- Arl8a: (TS23, RNA in situ) PMID:21267068
- Arl8b: (TS23, RNA in situ) PMID:21267068
- Arnt: (TS25, RNA in situ) PMID:12502753; (TS27, RNA in situ) PMID:12502753; 2 more
- Arnt2: (TS27, RNA in situ) PMID:12502753; (TS21, RNA in situ) PMID:12502753; 2 more
- Arpc5l: (TS23, RNA in situ) PMID:21267068
- Arpp21: (TS23, RNA in situ) PMID:21267068
- Arrdc1: (TS23, RNA in situ) PMID:21267068
- Arrdc3: (TS28, RNA in situ) PMID:15226823
- Art4 (ADP-ribosyltransferase 4): (TS22, RNA in situ) PMID:14681479
- Art5: (TS22, RNA in situ) PMID:14681479
- Asb4: (TS22, RNA in situ) PMID:14681479
- Ascc1: (TS23, RNA in situ) PMID:21267068; (TS21, RNA in situ) PMID:16033648; 1 more
- Ascl1: (TS25, RNA in situ) PMID:8217843; (TS23, RNA in situ) PMID:15456728; 21 more
- Ascl2: (TS22, RNA in situ) PMID:14681479
- Ash2l: (TS23, RNA in situ) PMID:21267068
- Asl: (TS22, RNA in situ) PMID:14681479
- Aspa: (TS23, RNA in situ) PMID:21267068; (TS22, RNA in situ) PMID:14681479
- Astn2: (TS23, RNA in situ) PMID:21267068
- Atcay: (TS23, RNA in situ) PMID:21267068
- Atf5 (activating transcription factor 5): (TS23, RNA in situ) PMID:21267068; (TS20, RNA in situ) PMID:12213205; 6 more
- Atic: (TS22, RNA in situ) PMID:14681479; (TS23, RNA in situ) PMID:21267068
- Atl2: (TS23, RNA in situ) PMID:21267068
- Atm: (TS22, RNA in situ) PMID:14681479
- Atp11a: (TS23, RNA in situ) PMID:21267068; (TS28, RNA in situ) PMID:11015572
- Atp13a5: (TS22, RNA in situ) PMID:14681479
- Atp1a1: (TS22, RNA in situ) PMID:14681479; (TS24, RNA in situ) PMID:8203495
- Atp1a2 (ATPase, Na+/K+ transporting, alpha 2 polypeptide): (TS22, RNA in situ) PMID:14681479
- Atp1b1: (TS23, RNA in situ) PMID:21267068; (TS22, RNA in situ) PMID:14681479
- Atp1b3: (TS22, RNA in situ) PMID:14681479
- Atp2b3: (TS22, RNA in situ) PMID:14681479
- Atp5f1a: (TS22, RNA in situ) PMID:14681479
- Atp5mc3: (TS22, RNA in situ) PMID:14681479
- Atp5pb: (TS22, RNA in situ) PMID:14681479
- Atp5pd: (TS22, RNA in situ) PMID:14681479
- Atp5pf: (TS22, RNA in situ) PMID:12466854; (TS22, RNA in situ) PMID:14681479
- Atp5po: (TS22, RNA in situ) PMID:12466854
- Atp6v0a1: (TS22, RNA in situ) PMID:14681479
- Atp6v0a4: (TS24, knock-in reporter) PMID:27368196; (TS28, immunohistochemistry) PMID:22872862; 4 more
- Atp6v0b: (TS22, RNA in situ) PMID:14681479
- Atp6v0c: (TS22, RNA in situ) PMID:14681479
- Atp6v0d1: (TS22, RNA in situ) PMID:14681479
- Atp6v0d2: (TS28, western) PMID:27368196
- Atp6v0e: (TS22, RNA in situ) PMID:14681479
- Atp6v1a: (TS22, RNA in situ) PMID:14681479
- Atp6v1b1: (TS23, RNA in situ) PMID:21267068; (TS22, RNA in situ) PMID:14681479; 2 more
- Atp6v1b2: (TS23, RNA in situ) PMID:21267068; (TS22, RNA in situ) PMID:14681479
- Atp6v1c1: (TS22, RNA in situ) PMID:14681479
- Atp6v1c2: (TS22, RNA in situ) PMID:14681479; (TS23, RNA in situ) PMID:21267068; 1 more
- Atp6v1d (ATPase, H+ transporting, lysosomal V1 subunit D): (TS22, RNA in situ) PMID:14681479
- Atp6v1e1: (TS22, RNA in situ) PMID:14681479
- Atp6v1f: (TS24, immunohistochemistry) PMID:27368196; (TS28, immunohistochemistry) PMID:27368196
- Atp6v1g1: (TS22, RNA in situ) PMID:14681479; (TS23, RNA in situ) PMID:21267068
- Atp6v1g3: (TS28, western) PMID:27368196
- Atp6v1h: (TS22, RNA in situ) PMID:14681479
- Atp7b: (TS23, RNA in situ) PMID:21267068; (TS22, RNA in situ) PMID:14681479
- Atp8a1: (TS22, RNA in situ) PMID:14681479; (TS23, RNA in situ) PMID:21267068; 1 more
- Atp8a2 (ATPase, aminophospholipid transporter-like, class I, type 8A, member 2): (TS23, RNA in situ) PMID:21267068; (TS28, RNA in situ) PMID:11015572; 1 more
- Atrx: (TS25, RNA in situ) PMID:7874112; (TS22, RNA in situ) PMID:14681479
- Atxn3: (TS24, immunohistochemistry) PMID:15233999
- AU040320: (TS23, RNA in situ) PMID:21267068
- Aurkaip1 (aurora kinase A interacting protein 1): (TS22, RNA in situ) PMID:14681479
- Aurkb: (TS22, RNA in situ) PMID:14681479
- Auts2: (TS22, RNA in situ) PMID:14681479
- Avl9 (AVL9 cell migration associated): (TS23, RNA in situ) PMID:21267068
- B3gat2: (TS22, RNA in situ) PMID:14681479
- B3gnt2: (TS23, RNA in situ) PMID:15728829; (TS22, RNA in situ) PMID:14681479; 4 more
- B3gnt7: (TS22, RNA in situ) PMID:14681479
- B4galt5: (TS23, RNA in situ) PMID:21267068
- B830012L14Rik: (TS21, RNA in situ) PMID:21706278
- Bace2: (TS22, RNA in situ) PMID:14681479
- Bach1: (TS22, RNA in situ) PMID:14681479
- Bag4 (BCL2-associated athanogene 4): (TS23, RNA in situ) PMID:21267068
- Baiap2l1: (TS23, RNA in situ) PMID:21267068
- Baz2b (bromodomain adjacent to zinc finger domain, 2B): (TS23, RNA in situ) PMID:21267068
- Bbs9: (TS23, RNA in situ) PMID:21267068
- BC005685: (TS27, RNA in situ) PMID:16033648
- BC027582: (TS23, RNA in situ) PMID:21267068
- Bcan: (TS22, RNA in situ) PMID:17953485; (TS22, RNA in situ) PMID:14681479
- Bcat1: (TS22, RNA in situ) PMID:14681479
- Bcat2: (TS22, RNA in situ) PMID:14681479
- Bckdhb: (TS22, RNA in situ) PMID:14681479
- Bcl10: (TS23, RNA in situ) PMID:10187770
- Bcl11a: (TS23, RNA in situ) PMID:21267068
- Bcl11b: (TS20, RNA in situ) PMID:15465497; (TS22, RNA in situ) PMID:15465497
- Bcl2l1: (TS19, RNA in situ) PMID:8952545; (TS21, RNA in situ) PMID:7753802
- Bcl6: (TS22, RNA in situ) PMID:9642131; (TS25, RNA in situ) PMID:9642131
- Bcl7a: (TS23, RNA in situ) PMID:21267068
- Bcor: (TS22, RNA in situ) PMID:17344103; (TS21, RNA in situ) PMID:17344103
- Bdh1: (TS22, RNA in situ) PMID:14681479; (TS23, RNA in situ) PMID:21267068
- Bdnf: (TS22, RNA in situ) PMID:14681479; (TS22, RNA in situ) PMID:17953485
- Bex1: (TS21, RNA in situ) PMID:33100228
- Bex2: (TS22, RNA in situ) PMID:24427155; (TS24, RNA in situ) PMID:32857879; 2 more
- Bex3: (TS21, RNA in situ) PMID:33100228
- Bex4: (TS21, RNA in situ) PMID:33100228
- Bfsp2: (TS23, RNA in situ) PMID:21267068
- Bglap3: (TS23, RNA in situ) PMID:21267068
- Bhlhe22: (TS20, RNA in situ) PMID:14643684; (TS24, RNA in situ) PMID:14643684
- Bhlhe41: (TS23, RNA in situ) PMID:21267068; (TS24, RNA in situ) PMID:12175508
- Bicc1: (TS27, RNA in situ) PMID:16033648; (TS24, immunohistochemistry) PMID:24594709; 1 more
- Bicd1: (TS23, RNA in situ) PMID:21267068
- Bicd2: (TS23, RNA in situ) PMID:21267068
- Bicral: (TS22, RNA in situ) PMID:14681479
- Birc5: (TS22, RNA in situ) PMID:14681479
- Blnk: (TS23, RNA in situ) PMID:21267068
- Bltp2: (TS23, RNA in situ) PMID:21267068
- Blvrb: (TS22, RNA in situ) PMID:14681479
- Bmi1: (TS22, RNA in situ) PMID:14681479; (TS23, RNA in situ) PMID:21267068
- Bmp2: (TS21, immunohistochemistry) PMID:14688221
- Bmp4: (TS17, RNA in situ) PMID:17880938; (TS23, RNA in situ) PMID:21267068
- Bmpr1a: (TS22, RNA in situ) PMID:14681479
- Bmpr1b: (TS23, RNA in situ) PMID:15456728; (TS22, RNA in situ) PMID:15456728; 3 more
- Bnip3: (TS23, RNA in situ) PMID:21267068
- Bnip3l: (TS22, RNA in situ) PMID:14681479
- Boc: (TS24, RNA in situ) PMID:11891987; (TS23, RNA in situ) PMID:11891987; 2 more
- Boll (boule homolog, RNA binding protein): (TS21, RNA in situ) PMID:16033648; (TS27, RNA in situ) PMID:16033648
- Bpifa1: (TS23, RNA in situ) PMID:21267068
- Bpifb5: (TS23, RNA in situ) PMID:21267068
- Brca1 (breast cancer 1, early onset): (TS23, RNA in situ) PMID:21267068
- Brd1: (TS23, RNA in situ) PMID:21267068
- Brd10 (bromodomain containing 10): (TS23, RNA in situ) PMID:21267068
- Brinp3 (bone morphogenetic protein/retinoic acid inducible neural specific 3): (TS23, RNA in situ) PMID:21267068
- Brme1 (break repair meiotic recombinase recruitment factor 1): (TS23, RNA in situ) PMID:21267068
- Brwd1: (TS27, RNA in situ) PMID:16033648; (TS21, RNA in situ) PMID:16033648; 2 more
- Bsg: (TS21, RNA in situ) PMID:9639355; (TS23, RNA in situ) PMID:9639355; 1 more
- Bspry: (TS23, RNA in situ) PMID:21267068
- Btbd17: (TS24, RNA in situ) PMID:15226823
- Btf3: (TS22, RNA in situ) PMID:14681479
- Btf3l4: (TS22, RNA in situ) PMID:14681479
- Btg3: (TS22, RNA in situ) PMID:12466854; (TS22, RNA in situ) PMID:14681479
- Btg4: (TS24, RNA in situ) PMID:10995567
- Bub1: (TS22, RNA in situ) PMID:14681479
- Bub1b: (TS22, RNA in situ) PMID:14681479; (TS23, RNA in situ) PMID:21267068
- C030016D13Rik: (TS23, RNA in situ) PMID:21267068
- C1galt1: (TS22, RNA in situ) PMID:14681479
- C2cd2 (C2 calcium-dependent domain containing 2): (TS22, RNA in situ) PMID:12466854
- C9orf72: (TS23, RNA in situ) PMID:21267068
- Ca12 (carbonic anhydrase 12): (TS22, RNA in situ) PMID:14681479; (TS23, RNA in situ) PMID:21267068
- Cacna1d (calcium channel, voltage-dependent, L type, alpha 1D subunit): (TS20, RNA in situ) PMID:19959638; (TS24, RNA in situ) PMID:19959638; 2 more
- Cacna1h: (TS23, RNA in situ) PMID:21267068; (TS23, RNA in situ) PMID:12060068
- Cacng4: (TS23, RNA in situ) PMID:21267068
- Cacybp: (TS23, RNA in situ) PMID:21267068
- Cad (carbamoyl-phosphate synthetase 2, aspartate transcarbamylase, and dihydroorotase): (TS22, RNA in situ) PMID:14681479
- Cadm1 (cell adhesion molecule 1): (TS23, RNA in situ) PMID:21267068; (TS21, RNA in situ) PMID:16382161
- Cadm3: (TS23, RNA in situ) PMID:21267068
- Cadps: (TS23, RNA in situ) PMID:21267068
- Cadps2: (TS23, RNA in situ) PMID:21267068
- Calb1: (TS22, RNA in situ) PMID:17953485; (TS22, RNA in situ) PMID:14681479; 1 more
- Calb2: (TS27, immunohistochemistry) PMID:23537777; (TS22, RNA in situ) PMID:17953485; 4 more
- Calca: (TS26, RNA in situ) PMID:8261138; (TS21, RNA in situ) PMID:8261138; 5 more
- Calcb: (TS22, RNA in situ) PMID:14681479
- Calm1: (TS22, RNA in situ) PMID:14681479
- Calm2: (TS22, RNA in situ) PMID:14681479
- Calm3: (TS22, RNA in situ) PMID:14681479
- Camk2b: (TS23, RNA in situ) PMID:21267068
- Camk2d: (TS23, RNA in situ) PMID:21267068
- Camk2g (calcium/calmodulin-dependent protein kinase II gamma): (TS22, RNA in situ) PMID:14681479; (TS23, RNA in situ) PMID:21267068
- Capsl: (TS23, RNA in situ) PMID:21267068
- Carm1: (TS27, RNA in situ) PMID:16033648; (TS21, RNA in situ) PMID:16033648
- Carmil3: (TS23, RNA in situ) PMID:21267068
- Carns1: (TS22, RNA in situ) PMID:14681479
- Cars1: (TS22, RNA in situ) PMID:14681479
- Cartpt: (TS23, RNA in situ) PMID:21267068
- Cask: (TS22, RNA in situ) PMID:14681479
- Casp3: (TS23, RNA in situ) PMID:21267068; (TS27, immunohistochemistry) PMID:20881139; 4 more
- Casp6: (TS23, RNA in situ) PMID:21267068
- Casp7: (TS23, RNA in situ) PMID:21267068
- Cat (catalase): (TS22, RNA in situ) PMID:14681479
- Cbfa2t2: (TS22, RNA in situ) PMID:14681479; (TS23, RNA in situ) PMID:21267068
- Cbfb: (TS22, RNA in situ) PMID:14681479
- Cblc: (TS23, RNA in situ) PMID:21267068
- Cbr1: (TS22, RNA in situ) PMID:12466854; (TS22, RNA in situ) PMID:14681479
- Cbr2: (TS23, RNA in situ) PMID:21267068; (TS28, RNA in situ) PMID:27243442; 1 more
- Cbr3: (TS22, RNA in situ) PMID:12466854
- Cbx1: (TS23, RNA in situ) PMID:21267068; (TS22, RNA in situ) PMID:14681479
- Cbx2: (TS21, RNA in situ) PMID:9312051; (TS23, RNA in situ) PMID:9312051
- Cbx5: (TS22, RNA in situ) PMID:14681479
- Cby1: (TS23, RNA in situ) PMID:21267068
- Ccdc171: (TS23, RNA in situ) PMID:21267068
- Ccdc184: (TS23, RNA in situ) PMID:21267068
- Ccdc187: (TS23, RNA in situ) PMID:21267068
- Ccdc191: (TS23, RNA in situ) PMID:21267068
- Ccdc28a (coiled-coil domain containing 28A): (TS23, RNA in situ) PMID:21267068
- Ccdc28b: (TS23, RNA in situ) PMID:21267068
- Ccdc3: (TS23, RNA in situ) PMID:21267068
- Ccdc40: (TS23, RNA in situ) PMID:21267068
- Ccdc92: (TS23, RNA in situ) PMID:21267068
- Ccn1: (TS22, RNA in situ) PMID:14681479
- Ccn2: (TS22, immunohistochemistry) PMID:10595311
- Ccn3: (TS22, RNA in situ) PMID:14681479
- Ccna2: (TS22, RNA in situ) PMID:14681479
- Ccnd1: (TS23, RNA in situ) PMID:21267068
- Ccnk: (TS28, RNA in situ) PMID:15226823
- Ccnl2: (TS22, RNA in situ) PMID:14681479
- Ccno (cyclin O): (TS23, RNA in situ) PMID:21267068
- Ccp110: (TS23, RNA in situ) PMID:21267068
- Ccpg1: (TS23, RNA in situ) PMID:21267068
- Ccsap: (TS23, RNA in situ) PMID:21267068
- Ccser2 (coiled-coil serine rich 2): (TS23, RNA in situ) PMID:21267068
- Cct8: (TS22, RNA in situ) PMID:12466854
- Cd164: (TS23, RNA in situ) PMID:21267068
- Cd200r2: (TS23, RNA in situ) PMID:21267068
- Cd38: (TS22, RNA in situ) PMID:14681479
- Cd47 (CD47 antigen (Rh-related antigen, integrin-associated signal transducer)): (TS23, RNA in situ) PMID:21267068
- Cd55b: (TS23, RNA in situ) PMID:21267068
- Cd81 (CD81 antigen): (TS22, RNA in situ) PMID:14681479
- Cd82: (TS23, RNA in situ) PMID:21267068
- Cd9: (TS23, RNA in situ) PMID:21267068
- Cdc14a: (TS22, RNA in situ) PMID:14681479
- Cdc40: (TS27, RNA in situ) PMID:16033648; (TS23, RNA in situ) PMID:21267068; 1 more
- Cdc7: (TS23, RNA in situ) PMID:21267068
- Cdca3: (TS23, RNA in situ) PMID:21267068
- Cdca7: (TS22, RNA in situ) PMID:14681479
- Cdca7l: (TS23, RNA in situ) PMID:21267068
- Cdcp1: (TS23, RNA in situ) PMID:21267068
- Cdh1: (TS22, RNA in situ) PMID:14681479; (TS25, RNA in situ) PMID:8359591; 5 more
- Cdh2: (TS20, RNA in situ) PMID:8404540; (TS27, RNA in situ) PMID:17278136; 5 more
- Cdh20: (TS22, RNA in situ) PMID:14681479
- Cdh23: (TS23, RNA in situ) PMID:21267068
- Cdh3 (cadherin 3): (TS22, RNA in situ) PMID:14681479
- Cdh4: (TS22, RNA in situ) PMID:14681479
- Cdhr1: (TS23, RNA in situ) PMID:21267068
- Cdk1: (TS22, RNA in situ) PMID:14681479
- Cdk11b: (TS22, RNA in situ) PMID:14681479
- Cdk14: (TS22, RNA in situ) PMID:14681479
- Cdk4: (TS22, RNA in situ) PMID:14681479
- Cdk5: (TS22, RNA in situ) PMID:14681479
- Cdk5r1: (TS22, RNA in situ) PMID:14681479
- Cdk5rap1: (TS23, RNA in situ) PMID:21267068
- Cdkal1: (TS23, RNA in situ) PMID:21267068
- Cdkn1a: (TS23, RNA in situ) PMID:7863329; (TS22, RNA in situ) PMID:14681479
- Cdkn1c: (TS21, immunohistochemistry) PMID:11677056; (TS22, RNA in situ) PMID:14681479
- Cdkn2aip: (TS21, RNA in situ) PMID:16033648
- Cdon: (TS23, RNA in situ) PMID:10974670; (TS20, knock-in reporter) PMID:12620190
- Cds1: (TS22, RNA in situ) PMID:14681479; (TS23, RNA in situ) PMID:21267068
- Cebpb: (TS22, RNA in situ) PMID:14681479
- Cecr2: (TS23, RNA in situ) PMID:21267068
- Celf1: (TS27, RNA in situ) PMID:16033648; (TS21, RNA in situ) PMID:16033648
- Celf3: (TS23, RNA in situ) PMID:21267068
- Celf5: (TS21, RNA in situ) PMID:16033648; (TS27, RNA in situ) PMID:16033648
- Celf6: (TS21, RNA in situ) PMID:16033648; (TS27, RNA in situ) PMID:16033648
- Celsr1: (TS23, RNA in situ) PMID:11850187
- Celsr3: (TS25, RNA in situ) PMID:16487141; (TS23, RNA in situ) PMID:11850187; 1 more
- Cemip2: (TS22, RNA in situ) PMID:14681479; (TS22, RNA in situ) PMID:17953485
- Cend1: (TS23, RNA in situ) PMID:21267068
- Cenpo: (TS23, RNA in situ) PMID:21267068
- Cenpu: (TS23, RNA in situ) PMID:23724000
- Cep120: (TS23, RNA in situ) PMID:21267068
- Cep126 (centrosomal protein 126): (TS23, RNA in situ) PMID:21267068
- Cep152: (TS23, RNA in situ) PMID:21267068
- Cep170b: (TS23, RNA in situ) PMID:21267068
- Cep250: (TS23, RNA in situ) PMID:21267068
- Cep63: (TS23, RNA in situ) PMID:21267068
- Cep83: (TS23, RNA in situ) PMID:21267068
- Cept1: (TS22, RNA in situ) PMID:14681479
- Cerk: (TS22, RNA in situ) PMID:14681479
- Cers4: (TS23, RNA in situ) PMID:21267068
- Ces1c (carboxylesterase 1C): (TS23, RNA in situ) PMID:21267068; (TS22, RNA in situ) PMID:14681479
- Ces1d: (TS22, RNA in situ) PMID:14681479; (TS23, RNA in situ) PMID:21267068
- Ces1e: (TS22, RNA in situ) PMID:14681479; (TS23, RNA in situ) PMID:21267068
- Ces2g: (TS22, RNA in situ) PMID:14681479
- Cetn3: (TS23, RNA in situ) PMID:21267068
- Cfap126: (TS23, RNA in situ) PMID:21267068
- Cfap184: (TS23, RNA in situ) PMID:21267068
- Cfap20: (TS28, RNA in situ) PMID:15226823
- Cfap206: (TS23, RNA in situ) PMID:21267068
- Cfap20dc: (TS23, RNA in situ) PMID:21267068
- Cfap298: (TS22, RNA in situ) PMID:12466854; (TS23, RNA in situ) PMID:21267068
- Cfap410: (TS22, RNA in situ) PMID:12466854; (TS22, RNA in situ) PMID:14681479
- Cfap45: (TS23, RNA in situ) PMID:21267068
- Cfap69: (TS23, RNA in situ) PMID:21267068
- Cfap70: (TS23, RNA in situ) PMID:21267068
- Chaf1b: (TS22, RNA in situ) PMID:12466854; (TS22, RNA in situ) PMID:14681479
- Chd2: (TS22, RNA in situ) PMID:30277262; (TS22, RNA in situ) PMID:14681479
- Chd7: (TS22, immunohistochemistry) PMID:19809474; (TS22, RNA in situ) PMID:16207732; 4 more
- Chd8: (TS20, RNA in situ) PMID:30277262; (TS22, RNA in situ) PMID:30277262
- Chdh (choline dehydrogenase): (TS22, RNA in situ) PMID:14681479
- Chga: (TS23, RNA in situ) PMID:21267068; (TS28, RNA in situ) PMID:15226823
- Chkb: (TS22, RNA in situ) PMID:14681479
- Chmp2a: (TS23, RNA in situ) PMID:21267068
- Chordc1: (TS23, RNA in situ) PMID:21267068
- Chrd: (TS22, RNA in situ) PMID:14681479
- Chrm3: (TS22, RNA in situ) PMID:14681479
- Chrnb2: (TS22, RNA in situ) PMID:14681479
- Chst15: (TS22, RNA in situ) PMID:14681479
- Chtop: (TS24, immunohistochemistry) PMID:19858291
- Ciapin1: (TS23, RNA in situ) PMID:21267068
- Cirbp: (TS21, RNA in situ) PMID:16033648; (TS27, RNA in situ) PMID:16033648
- Cited2: (TS22, RNA in situ) PMID:14681479
- Ckap5: (TS23, RNA in situ) PMID:21267068
- Ckb: (TS23, RNA in situ) PMID:21267068; (TS22, RNA in situ) PMID:14681479
- Ckm: (TS22, RNA in situ) PMID:14681479; (TS23, RNA in situ) PMID:21267068
- Ckmt1: (TS23, RNA in situ) PMID:21267068; (TS22, RNA in situ) PMID:14681479
- Clca3b: (TS23, RNA in situ) PMID:21267068
- Cldn10: (TS23, RNA in situ) PMID:21267068
- Cldn14: (TS22, RNA in situ) PMID:12466854
- Cldn3: (TS23, RNA in situ) PMID:21267068
- Cldn4: (TS23, RNA in situ) PMID:21267068
- Cldn6: (TS28, RT-PCR) PMID:18213590
- Cldn7: (TS23, RNA in situ) PMID:21267068
- Cldn8 (claudin 8): (TS23, RNA in situ) PMID:21267068; (TS22, RNA in situ) PMID:12466854; 1 more
- Cldn9: (TS23, RNA in situ) PMID:21267068
- Clec12a: (TS23, RNA in situ) PMID:21267068
- Clic6: (TS22, RNA in situ) PMID:12466854
- Clmn: (TS23, RNA in situ) PMID:21267068
- Clstn1: (TS26, RNA in situ) PMID:11161476
- Clu (clusterin): (TS24, RNA in situ) PMID:8354695; (TS22, RNA in situ) PMID:14681479; 2 more
- Clybl: (TS22, RNA in situ) PMID:14681479
- Cmas: (TS22, RNA in situ) PMID:14681479

Structure: olfactory epithelium
Identifier: EMAPA:17606
Parent terms: part of nasal pit epithelium; part of nasal cavity epithelium
